Bovine adenovirus 3: curated Gene Ontology annotations
Source: UniProt-GOA
Evidence codes: EXP inferred from experiment; ISS sequence or structural similarity

host cell cytoplasm (cellular component, GO:0030430)
- L4 (Packaging protein 2): located in, EXP PMID:28082972; located in, EXP PMID:24854002

host cell nucleus (cellular component, GO:0042025)
- L4: located in, EXP PMID:24854002; located in, EXP PMID:28082972; located in, EXP PMID:25019945
- IX (Hexon-interlacing protein IX): located in, ISS
- POL (DNA polymerase): located in, ISS
- L5 (Fiber protein): located in, EXP PMID:15593420
- L1 (Packaging protein 3): located in, EXP PMID:22739443
